GO term: positive regulation of gonadotropin secretion
Species: Canis lupus familiaris
Database: Gene Ontology annotations
Description: Any process that activates or increases the frequency, rate or extent of the regulated release of a gonadotropin.
Identifier: GO:0032278
Synonyms: positive regulation of gonadotrophin secretion; up regulation of gonadotropin secretion; up-regulation of gonadotropin secretion; upregulation of gonadotropin secretion
Parent terms: is a regulation of gonadotropin secretion; is a positive regulation of hormone secretion; is a positive regulation of multicellular organismal process
Regulates: positively regulates gonadotropin secretion
Child terms with annotated genes: positive regulation of follicle-stimulating hormone secretion (1)
Aspect: biological process
Evidence codes: IEA electronic annotation

Genes annotated directly (1):
- GNAQ (G protein subunit alpha q): involved in, IEA

Further genes annotated to more specific terms (1):
- INHBB (inhibin subunit beta B)
